Relations of Homo sapiens GFAP in MSigDB transcription factor motif sets, through Pathway Commons

GFAP has its expression controlled by AR; BACH1; BACH2; ESR1; ESRRA; JUN; MYOD1; NF1; SREBF1; STAT5A; STAT5B; TCF3.